Organism: Arabidopsis thaliana
Source: Gene Ontology annotations
Aspect: molecular function
Evidence codes: IBA biological aspect of ancestor; IDA direct assay; ISS sequence or structural similarity

Genes annotated directly (6):
- PDCB4 (plasmodesmata callose-binding protein 4): enables, ISS PMID:19223515
- PDCB3 (plasmodesmata callose-binding protein 3): enables, IBA; ISS PMID:19223515
- PDLP7 (plasmodesmata-located protein 7): enables, IDA PMID:38735789
- E13L3 (glucan endo-1,3-beta-glucosidase-like protein 3): enables, IDA PMID:19223515; IBA
- PDCB1 (plasmodesmata callose-binding protein 1): enables, IDA PMID:19223515; IBA
- PDCB5 (plasmodesmata callose-binding protein 5): enables, ISS PMID:19223515

GO term: (1->3)-beta-D-glucan binding
Binding to a (1->3)-beta-D-glucan.
Identifier: GO:0001872
Synonyms: 1,3-beta-D-glucan binding
Parent terms: is a polysaccharide binding
